# ptprd

Organism: Homo sapiens
Source: Harmonizome dataset GeneRIF Biological Term Annotations
Set type: biological term
Association: gene-biological term associations from literature-supported statements describing functions of genes
Measurement: association by literature curation

protein tyrosine phosphatase, receptor type, D. The protein encoded by this gene is a member of the protein tyrosine phosphatase (PTP) family. PTPs are known to be signaling molecules that regulate a variety of cellular processes including cell growth, differentiation, mitotic cycle, and oncogenic transformation. This PTP contains an extracellular region, a single transmembrane segment and two tandem intracytoplasmic catalytic domains, and thus represents a receptor-type PTP. The extracellular region of this protein is composed of three Ig-like and eight fibronectin type III-like domains. Studies of the similar genes in chicken and fly suggest the role of this PTP is in promoting neurite growth, and regulating neurons axon guidance. Multiple alternatively spliced transcript variants of this gene have been reported. A related pseudogene has been identified on chromosome 5. [provided by RefSeq, Jan 2010] (NCBI Entrez Gene Database, 5789)

Genes (20):
ALK, AURKA, BTBD9, CMIP, DCLK1, FHIT, GRM8, KCNQ1, MAF, MAP2K5, MEIS1, NBAS, PCDH17, PPARG, PTPRD, STAT3, TENM4, TOX3, WWOX, ZNF366
